# Donohue syndrome

Organism: Homo sapiens
Source: Orphanet rare diseases and associated genes

A subtype of INSR-related severe insulin resistance characterized by severe intrauterine growth retardation, postnatal failure to thrive, dysmorphic features, extreme insulin resistance, fluctuating blood glucose levels. The life expectancy is very short, with death usually occurring during infancy due to metabolic complications, cardiomyopathy and/or infections.

Associated genes (1):
- INSR (insulin receptor): disease-causing germline mutation(s), PMID:12023989

Identifier: ORPHA:508
Parent terms: is a Progeroid syndrome; is a Multiple congenital anomalies/dysmorphic syndrome without intellectual disability; is a Rare disorder with hypertrichosis; is a Rare insulin-resistance syndrome; is a Genetic multiple congenital anomalies/dysmorphic syndrome without intellectual disability; is a Genetic progeroid syndrome
